GO term: anterograde synaptic vesicle transport
Species: Sus scrofa
Database: Gene Ontology annotations
Description: The directed movement of synaptic vesicle along axonal microtubules from the cell body to the presynapse.
Identifier: GO:0048490
Synonyms: anterograde axonal transport of synaptic vesicle
Parent terms: is a anterograde axonal transport; is a synaptic vesicle transport along microtubule
Aspect: biological process
Evidence codes: IBA biological aspect of ancestor; IEA electronic annotation; ISS sequence or structural similarity

Genes annotated directly (6):
- BLOC1S5 (biogenesis of lysosomal organelles complex 1 subunit 5): involved in, IBA; ISS
- BLOC1S3 (biogenesis of lysosomal organelles complex 1 subunit 3): involved in, ISS; IBA
- AP3D1 (adaptor related protein complex 3 subunit delta 1): involved in, IBA
- AP3B1 (adaptor related protein complex 3 subunit beta 1): involved in, IBA; IEA
- TRIM46 (tripartite motif containing 46): involved in, IBA
- DTNBP1 (dystrobrevin binding protein 1): involved in, IBA

Genes annotated directly: involved in, IEA (5):
- AP3S2 (adaptor related protein complex 3 subunit sigma 2)
- BLOC1S1 (biogenesis of lysosomal organelles complex 1 subunit 1)
- BLOC1S2 (biogenesis of lysosomal organelles complex 1 subunit 2)
- BLOC1S4 (biogenesis of lysosomal organelles complex 1 subunit 4)
- SNAPIN (SNAP associated protein)
